GO term: succinate dehydrogenase (FAD) activity
Species: Xenopus laevis
Database: Gene Ontology annotations
Description: Catalysis of the reaction: FAD + succinate + H+ = fumarate + FADH2.
Identifier: GO:0160308
Parent terms: is a succinate dehydrogenase activity
Aspect: molecular function
Evidence codes: IEA electronic annotation

Genes annotated directly (2):
- sdha.L (succinate dehydrogenase complex subunit A, flavoprotein (Fp) L homeolog): enables, IEA
- sdha.S (succinate dehydrogenase complex subunit A, flavoprotein (Fp) S homeolog): enables, IEA
